Gene set: H3K4me3 MEL cell line mm9 (part 1 of 2)
Species: Mus musculus
Database: Enrichr library ENCODE Histone Modifications 2015
Set type: genes marked by a histone modification in a cell type, from ChIP-seq
Resource: http://genome.ucsc.edu/ENCODE/downloads.html

Genes (4088):
0610039K10Rik, 0610040F04Rik, 1110006O24Rik, 1110019D14Rik, 1110032F04Rik, 1110036E04Rik, 1110038F14Rik, 1110065P20Rik, 1500011B03Rik, 1600023N17Rik, 1600029I14Rik, 1700001G11Rik, 1700001G17Rik, 1700001L05Rik, 1700003M07Rik, 1700008J07Rik, 1700016H13Rik, 1700017G19Rik, 1700018L02Rik, 1700025G04Rik, 1700028I16Rik, 1700030J22Rik, 1700030K09Rik, 1700034H15Rik, 1700034P13Rik,
1700052K11Rik, 1700056E22Rik, 1700063O14Rik, 1700064M15Rik, 1700065D16Rik, 1700066M21Rik, 1700084E18Rik, 1700096K18Rik, 1700113A16Rik, 1700120C14Rik, 1810009A15Rik, 1810021B22Rik, 1810030O07Rik, 1810034E14Rik, 1810044D09Rik, 1810062G17Rik, 1810064F22Rik, 2010109A12Rik, 2010204K13Rik, 2010320M18Rik, 2210016L21Rik, 2310001H17Rik, 2310009B15Rik, 2310022A10Rik, 2310057M21Rik,
2310068J16Rik, 2410002F23Rik, 2610008E11Rik, 2610035D17Rik, 2610306M01Rik, 2610318N02Rik, 2610524H06Rik, 2810001G20Rik, 2810002D19Rik, 2810429I04Rik, 2900076A07Rik, 3110001I22RIK, 3110045C21Rik, 3110070M22Rik, 4632415L05Rik, 4632427E13Rik, 4732416N19Rik, 4732491K20Rik, 4831440E17Rik, 4833412C05Rik, 4833418N02Rik, 4921536K21Rik, 4930404I05Rik, 4930412C18Rik, 4930413G21Rik,
4930429B21Rik, 4930455D15Rik, 4930471M09Rik, 4930473A02Rik, 4930481A15Rik, 4930483J18Rik, 4930509E16Rik, 4930520O04Rik, 4930522O17Rik, 4930555B11Rik, 4930558J18Rik, 4930563E22Rik, 4931414P19Rik, 4931440J10Rik, 4932412D23Rik, 4933404O12Rik, 4933405D12Rik, 4933406C10Rik, 4933408J17Rik, 4933412E12Rik, 4933427E11Rik, 5031425E22Rik, 5430402O13Rik, 5530601H04Rik, 5730405O15Rik,
5730408K05Rik, 5730455P16Rik, 5830416I19Rik, 6030458C11Rik, 6030498E09Rik, 6230400D17Rik, 6330549D23Rik, 6430550D23Rik, 6430571L13Rik, 6820431F20Rik, 8430429K09Rik, 9130008F23Rik, 9130401M01Rik, 9230112J17Rik, 9230116N13Rik, 9430015G10Rik, 9430037G07Rik, 9430038I01Rik, 9430083A17Rik, 9430091E24Rik, 9530068E07Rik, 9530082P21Rik, 9930012K11Rik, A230056P14Rik, A330035P11Rik,
A330041J22Rik, A330069E16Rik, A430033K04Rik, A630001G21Rik, A730008H23Rik, A930005H10Rik, A930016O22Rik, A930018P22Rik, A930024E05Rik, AA414768, AA543186, AA987161, Aaas, Aacs, Aagab, Aar2, Aasdh, Aasdhppt, Aatf, Abat, Abca5, Abcb6, Abcb8, Abcb9, Abcc10,
Abcc4, Abcd1, Abcd4, Abcf1, Abcf2, Abcf3, Abhd1, Abhd12, Abhd17b, Abhd18, Abhd2, Abhd4, Abi3, Ablim3, Abt1, Abtb1, Acaa1b, Acad8, Acads, Acadvl, Accs, Acer2, Ache, Aco1, Aco2,
Acot1, Acot2, Acot4, Acot7, Acot8, Acox1, Acox3, Acp1, Acsf2, Acsf3, Actr1b, Actr3b, Actr6, Acvr1b, Acy1, Acy3, Acyp1, Acyp2, Adam15, Adam22, Adamts17, Adamts20, Adamts3, Adamtsl4, Adar,
Adat2, Adat3, Adck1, Adck2, Adgrv1, Adh4, Adi1, Adipor1, Adipor2, Adissp, Adm2, Adprm, Adprs, Adra2a, Aen, Aff3, Afg2a, Aftph, Agbl3, Agk, Agl, Ago1, Ago3, Agpat2, Agpat4,
Ahdc1, Ahsa1, Ahsa2, AI118078, AI413582, AI464131, AI467606, AI506816, AI597479, AI987944, Aif1l, Aifm1, Aifm2, Aifm3, Aim2, Aimp2, Aip, Akap10, Akap8, Akap8l, Akirin2, Akna, Akr1b1, Akr1e1, Akt1,
Akt3, Alas2, Aldh16a1, Aldh18a1, Aldh1a1, Aldh3a2, Aldh4a1, Alg10, Alg12, Alg14, Alg3, Alg8, Alg9, Alkbh6, Alkbh7, Alpk1, Amer1, Amigo1, Amn1, Amotl1, Anapc1, Anapc15, Anapc16, Anapc5, Angptl4,
Ankfy1, Ankib1, Ankle1, Ankle2, Ankmy2, Ankra2, Ankrd10, Ankrd13d, Ankrd28, Ankrd33b, Ankrd39, Ankrd44, Ankrd52, Ankrd6, Ankrd9, Anks3, Ankzf1, Ano10, Antkmt, Anxa3, Anxa5, Anxa6, Ap1g2, Ap1m1, Ap2s1,
Ap3b1, Ap3m1, Ap3s1, Ap3s2, Ap4b1, Ap4e1, Ap5s1, Apaf1, Apbb3, Apex1, Hap1, Apex2, Aph1c, Apmap, Apobec1, Apobec3, Apol10b, Apool, Appl1, Aprt, Aptx, Aqr, Araf, Arf2, Arf3, Arf4,
Arfgap1, Arfgap3, Arfip1, Por, Arhgap11a, Arhgap15, Arhgap18, Arhgap10, Arhgap21, Arhgap25, Arhgap26, Arhgap33, Arhgap35, Arhgap4, Arhgdig, Arhgef39, Arhgef9, Arid3a, Arid4a, Arid5a, Arih1, Arl1, Arl10, Arl14ep, Arl16, Arl2,
Arl3, Arl4d, Arl5b, Arl6ip4, Armc6, Armcx5, Armh1, Arnt, Arpc1b, Arpc5l, Arsk, Arv1, Asah1, Asap3, Asb1, Asb13, Asb7, Ascc1, Ascc2, Ash2l, Asic4, Asl, Asrgl1, Ass1, Atad1,
Atad3a, Atad3aos, Atat1, Atf2, Atf3, Atf7ip, Atg101, Atg14, Atg2a, Atg4a, Atg4b, Atg4c, Atg5, Atox1, Atp11c, Atp13a1, Atp2b4, Atp2c1, Atp5f1e, Atp5if1, Atp5mc2, Atp5mc3, Atp5mk, Atp5pd, Atp6ap1,
Atp6v0a1, Atp6v0c, Atp6v0c-ps2, Atp6v1a, Atp6v1e1, Atp6v1h, Atp7b, Atp8b2, Atp8b3, Atp8b5, Atraid, Atrip, Atrn, Atrnl1, Atrx, Rad54l, Atxn7l1, AU040320, AU041133, Aup1, AV051173, Aven, Avl9, AW146154, AW209491, AW549877,
AY074887, B230208H11Rik, B2m, B330016D10Rik, B3galt4, B3glct, B3GNT1, B3gnt7, B3gnt8, B4galt7, B930059L03Rik, B9d1, Babam1, Babam2, Bad, Baiap2, Bambi, Batf, Batf2, Batf3, Bbln, Bbs1, Bbs4, Bbs5, BC003965,
BC017158, BC017643, BC018507, BC020402, BC023829, BC024978, BC026590, BC028528, BC029722, BC030307, BC030867, BC031181, BC037704, BC051142, BC051226, BC052040, BC053749, BC055324, BC056474, BC090627, Bcap31, Bcar1, Bcas3, Bccip, Bckdha,
Bcl2l1, Bcl2l11, Bcl2l12, Bcl2l13, Bcl2l2, Bcl7c, Bet1, Bhlha15, Bicdl1, Bid, Bin2, Birc3, Bkgd, Blmh, Bloc1s1, Bloc1s6, Bltp1, Bltp2, Blvra, Blzf1, Bmal1, Bmf, Bmpr1a, Bmpr2, Bms1,
Bnip3, Bod1, Bola1, Bola2, Bop1, Borcs7, Borcs8, Bpgm, Bpi, Bpnt1, Brcc3, Brd9, Brf2, Brms1, Brms1l, Brpf3, Bsdc1, Bst2, Btbd10, Btbd8, Btd, Btf3l4, Btnl10, Bub1, Bud13, C030006K11Rik,
C1galt1, C1galt1c1, C1qtnf6, C1ra, C1rl, C330013E15Rik, C530005A16Rik, C87436, C920006O11Rik, C920009B18Rik, Ca12, Ca13, Ca5b, Cab39l, Cabin1, Cabyr, Cacnb1, Cacnb3, Cage1, Calhm5, Calr3, Calu, Camk1, Camk2g, Camkk1,
Camkv, Caml, Camta2, Cand2, Capn10, Capn5, Capza1, Capza2, Capzb, Card19, Carinh, Carmil1, Carmil3, Cars2, Casc3, Casd1, Casp3, Casp4, Casp8ap2, Casp9, Cass4, Castor1, Castor2, Cbll1, Cbr4,
Cbs, Cbx7, Cbx8, Cby1, Cc2d1a, Cc2d1b, Ccar1, Ccdc107, Ccdc112, Ccdc127, Ccdc134, Ccdc138, Ccdc159, Ccdc167, Ccdc171, Ccdc191, Ccdc22, Ccdc28a, Ccdc28b, Ccdc39, Ccdc43, Ccdc51, Ccdc57, Ccdc61, Ccdc74a,
Ccdc87, Ccdc88b, Ccdc9, Ccdc97, Ccl27a, Ccnb2, Ccnd3, Ccne2, Ccnj, Ccnk, Ccnq, Ccnt1, Ccp110, Ccpg1, Ccs, Ccser2, Cct3, Cct6a, Cct8, Cd180, Cd1d1, Cd200r1, Cd226, Cd2ap, Cd300lf,
Cd320, Cd37, Cd46, Cd48, Cd55, Cd81, Cd9, Cdadc1, Cdan1, Cdc14a, Cdc20, Cdc37, Cdc37l1, Cdc42, Cdc42bpa, Cdc42ep3, Cdca2, Cdca4, Cdca5, Cdca7l, Cdca8, Cdh19, Cdh24, Cdip1, Cdk10,
Cdk20, Cdk2ap2, Cdk5, Cdk5r1, Cdk5rap1, Cdk5rap2, Cdk9, Cdkl2, Cdkl4, Cdkl5, Cdkn2a, Cdkn2aip, Cdkn2b, Cdkn2c, Cdpf1, Cdt1, Cebpz, Cemip2, Cenatac, Cenpi, Cenpk, Cenpm, Cenpn, Cenpq, Cenpt,
Cenpu, Cep104, Cep112, Cep120, Cep128, Cep164, Cep19, Cep20, Cep350, Cep41, Cep43, Cep55, Cep57, Cep63, Cep68, Cep70, Cep72, Cep76, Cep83, Cep83os, Cep97, Cept1, Cert1, Cetn2, Cetn3,
Cfap119, Cfap210, Cfap298, Cfap36, Cfap410, Cfap68, Cfap70, Cfap96, Cflar, Cgn, Cgrrf1, Chac1, Chac2, Chchd2l2, Chchd3, Chd2, Chd6, Chek1, Cherp, Chid1, Chkb, Chm, Chmp1a, Chmp1b2, Chmp6,
Chp1, Chpf2, Chrac1, Chtf18, Churc1, Ciao2b, Ciapin1, Ciart, Cib2, Cinp, Cipc, Cirbp, Cisd1, Cisd3, Ciz1, Ckap2l, Cks1b, Clasp1, Clcn3, Clcn6, Clcn7, Cldn13, Cldn34c1, Clec10a, Clec2d,
Clhc1, Clic5, Clk4, Clmb, Cln5, Cln6, Clock, Clp1, Clpb, Clpp, Clptm1l, Clpx, Clspn, Cltb, Cltc, Clybl, Cmtm8, Cnbd2, Cnn2, Cnnm2, Cnnm3, Cnot4, Cnot6l, Cnot8, Cnpy3,
Cnpy4, Cnst, Coa4, Coa6, Coa7, Coasy, Cog7, Cog8, Coil, Commd1, Commd10, Commd2, Commd4, Commd5, Comtd1, Copb2, Cope, Copg2, Cops2, Cops5, Cops7a, Copz1, Copz2, Coq2, Coq5,
Coq6, Coq7, Coq9, Coro1b, Coro7, Cotl1, Cox10, Cox15, Cox16, Cox18, Cox19, Cox20, Cox7a1, Cox7a2, Cox8a, Coxfa4, Cpap, Cpeb3, Cplane2, Cpne1, Cpne2, Cpne3, Cpne7, Cpox, Cpsf3,
Cpsf4, Cpsf7, Cpt2, Cptp, Cpxm1, Cr1l, Creb3l1, Creg1, Creld1, Creld2, Crlf3, Crls1, Crnkl1, Crtc1, Cryl1, Cs, Cse1l, Csnk2b, Csrnp2, Csrp1, Cstpp1, Ctbs, Ctdp1, Scp2, Ctdsp2, Ctf1,
Cth, Ctnnbip1, Ctr9, Ctsc, Ctsd, Ctso, Ctsz, Cttnbp2nl, Ctu1, Cuedc1, Cul2, Cutc, Cwc15, Cwc25, Cwf19l1, Cxcl10, Cxcr3, Cxcr4, Cxxc5, Cyb561d1, Cyb5b, Cyld, Cyp2ab1, Cyp4b1, Cyp4f13,
Cyp4f16, Cyp51, Cysltr1, Cyth1, Czib, D030047H15Rik, D130017N08Rik, D130020L05Rik, D17H6S53E, D2hgdh, D330023K18Rik, D5Ertd605e, Dad1, Dag1, Dalrd3, Dand5, Dapk3, Dbndd2, Dbt, Dcaf11, Dcaf17, Dcaf7, Dcbld1, Dcbld2, Dclre1c,
Dcp2, Dctn1, Dctn3, Dctn4, Dctn6, Dcun1d2, Dcun1d3, Dcxr, Ddb1, Ddb2, Ddhd2, Ddit4, Ddost, Ddt, Ddx10, Ddx19a, Ddx23, Ddx27, Ddx31, Ddx46, Ddx49, Ddx5, Ddx51, Ddx55, Ddx56,
Ddx6, Ddx60, Decr2, Dedd, Def8, Dennd10, Dennd11, Dennd1c, Dennd4c, Depdc5, Deptor, Dera, Derl2, Derl3, Dffb, Dgat1, Dgat2, Dglucy, Dhdds, Dhodh, Dhrs11, Dhrs7, Dhtkd1, Dhx30, Dhx32,
Dhx34, Dhx35, Dhx38, Dhx57, Diablo, Dicer1, Dido1, Dis3, Dkkl1, Dlat, Dlec1, Dlg1, Dll4, Dmac1, Dmac2, Dmac2l, Dmap1, Dmwd, Dmxl1, Dna2, Dnaaf4, Dnaaf5, Dnaaf8, Dnai4, Dnaja2,
Dnaja3, Dnaja4, Dnajc14, Dnajc16, Dnajc17, Dnajc18, Dnajc19, Dnajc22, Dnajc28, Dnajc30, Dnajc4, Dnal1, Dnal4, Dnase1l1, Dnlz, Dnm1, Dnm2, Dnttip1, Dock11, Dock2, Dock6, Dock8, Dock9, Dolpp1, Donson,
Dop1b, Dpagt1, Dpcd, Dpf3, Dph2, Dph5, Dph6, Dph7, Dpp7, Dpp8, Dpp9, Dpysl2, Dram2, Drc2, Drc4, Dstn, Dstyk, Dtx3l, Dtx4, Dus1l, Dus3l, Dusp1, Dusp11, Dusp12, Dusp16,
Dusp18, Dusp2, Dusp23, Dusp3, Dusp5, Dusp6, Dusp8, Dusp9, Dxo, Dym, Dync1li1, Dync2i2, Dynlrb1, Dynlt2b, Dyrk1a, Dyrk2, Dyrk3, Dzip3, E130215H24Rik, E130304I02Rik, E130317F20Rik, E230016M11Rik, E2f5, E2f7, E2f8,
E330013P04Rik, E4f1, Eaf2, Eapp, Ears2, Ebag9, Ebf4, Ebpl, Ecd, Ece1, Ech1, Echs1, Eci2, Eci3, Ecsit, Ect2l, Edc3, Edc4, Edf1, Edrf1, Eed, Eef1akmt1, Eef1akmt2, Eef1b2, Eef1d,
Eef2, Eeig1, Eepd1, Efcab7, Efhd2, Efl1, Efna3, Efna4, Efnb1, Efr3b, Eftud2, Egln2, Ehbp1l1, Ehd2, Ehhadh, Eif1, Eif1ad, Eif1ax, Eif2b4, Eif2s3x, Eif2s3y, Eif3c, Eif3i, Eif3k, Eif6,
Elac2, Eldr, Elf1, Elf4, Elmo2, Elmod2, Elmod3, Eloc, Elovl3, Elp1, Elp2, Elp6, Emc2, Emc3, Emc8, Emc9, Eme1, Eme2, Emg1, Emilin2, Eml3, Eml6, Endod1, Endov, Enox2,
Enpp5, Entpd1, Entpd7, Entr1, Entrep3, Eny2, Eola1, Ep300, Epg5, Ephx1, Eps15l1, Eral1, Erap1, Ercc1, Ercc3, Ercc5, Ercc6, Ercc6l2, Ercc8, Ergic1, Ergic2, Ergic3, Eri3, Erlin2, Ern1,
Erp44, Esco1, Esd, Esf1, Espl1, Espn, Espnl, Ess2, Esyt1, Etaa1, Etfb, Etnk1, Etohd2, Evi5l, Exd1, Exd2, Exo5, Exoc4, Exoc8, Exosc10, Exosc2, Exosc3, Exosc4, Exosc5, Exosc7,
Extl1, Extl2, Extl3, Eya3, F420014N23Rik, F730043M19Rik, F8a, Faap20, Faap24, Fadd, Fads6, Fam107b, Fam133b, Fam149b, Fam162a, Fam168a, Fam171a2, Fam174c, Fam193b, Fam20b, Fam222b, Fam227a, Fam228b, Fam241b, Fam32a,
Fam3a, Fam43a, Fam89a, Fam98c, Fan1, Fanca, Fancd2, Fancf, Fancg, Fanci, Far1, Farp2, Fars2, Farsb, Fau, Fbxl12os, Fbxl15, Fbxl3, Fbxl6, Fbxl8, Fbxo10, Fbxo25, Fbxo38, Fbxo4, Fbxo44,
Fbxo46, Fbxo47, Fbxo48, Fbxo5, Fbxo7, Fbxw11, Fbxw9, Fcgr2b, Fcgr3, Fcho2, Fchsd1, Fchsd2, Fdft1, Fdxacb1, Fdxr, Fen1, Ferry3, Fez2, Fgd6, Fgfr1op2, Fgl2, Fh1, Fhod1, Fhod3, Fibp,
Ficd, Fig4, Firre, Fis1, Fkbp11, Fkbp14, Fkrp, Fktn, Flad1, Flcn, Flt3l, Fmnl1, Fmo5, Fn3krp, Fndc3a, Fndc5, Fnip2, Focad, Fos, Fosl1, Foxd2os, Foxj2, Foxo1, Foxo4, Foxo6,
Foxp4, Foxred2, Fpgt, Fra10ac1, Frmd8, Frs3, Fsaf1, Ftdc2, Fto, Ftsj1, Fuca2, Fundc2, FUT10, Fuz, Fv1, Fxn, Fxr2, Fyco1, Fzd4, Fzd9, Fzr1, G6pdx, Gabarapl2, Gabbr1, Gabpa,
Gadd45gip1, Azin2, Gak, Galk1, Galnt1, Galnt10, Gan, Ganc, Gas2l1, Gas5, Gata3un, Gatb, Gatc, Gatd1, Gbf1, Gbp2, Gbp5, Gbp6, Gca, Gcc2, Gcdh, Gch1, Gem, Gemin6, Gemin8,
Gfer, Gfm1, Gfm2, Gfod2, Gfpt2, Gfus, Gga1, Gga3, Ggct, Ggcx, Ggn, Ggnbp1, Ggnbp2, Ghdc, Ghitm, Gimap9, Gins1, Gins3, Gipc1, Gk5, Gkap1, Gla, Glb1, Gle1, Glmn,
Glod4, Glrx2, Glrx5, Gls2, Glt8d1, Gltp, Gm10658, Gm10785, Gm10941, Gm12522, Gm14023, Gm14379, Gm14403, Gm15328, Gm15545, Gm15760, Gm16023, Gm16062, Gm16576, Gm16675, Gm16845, Gm16894, Gm16897, Gm19710, Gm1976,
Gm20257, Gm20324, Gm20756, Gm4285, Gm4349, Gm4371, Gm5113, Gm6034, Gm6644, Gm6787, Gm6981, Gm9776, Gm9895, Gm9958, Gmcl1, Gmds, Gmeb2, Gmppb, Gmpr2, Gna15, Gnai3, Gnb1l, Gnb2, Gng4, Gng7,
Gnl2, Gnl3l, Gnpat, Gnpda1, Gnptab, Golga2, Golga3, Golga7b, Golim4, Golm1, Golm2, Golph3l, Gopc, Gorab, Gosr2, Got1, Gpalpp1, Gpank1, Gpat4, Gpatch11, Gpatch2, Gpatch3, Gpc4, Gphr, Gpn2,
Gpn3, Gpr107, Gpr155, Gpr157, Gpr162, Gpr180, Gpr3, Gprasp1, Gprasp3, Gprc5a, Gps2, Gpsm3, Gpt2, Grcc10, Grhl1, Grik5, Grina, Grk4, Grpel1, Grpel2, Grwd1, Gsap, Gsdmd, Gsta4, Gstcd,
Gstm4, Gstm5, Gstm7, Gstp1, Gstz1, Gtf2a1, Gtf2e1, Gtf2f1, Gtf2h1, Gtf2h3, Gtf2h4, Gtf2h5, Gtf2i, Gtf2ird2, Gtf3a, Gtf3c4, Gtf3c6, Gtpbp4, Gusb, Gzf1, H1f5, H2-D1, H2-L, H2-M3, H2-Oa,
H2-Ob, H2-Q4, H2-T23, H2ac20, H2ac4, H2bc18, H2bc7, H3c7, H3c8, Haao, Habp4, Hadh, Haghl, Haus2, Haus3, Haus5, Havcr2, Hax1, Hbb-b1, Hbb-b2, Hbegf, Hcfc1, Hcfc1r1, Hcfc2, Hcn3,
Hdac1, Hdac10, Hdac11, Hdac8, Hddc3, Hdhd3, Hdlbp, Heatr1, Heatr3, Heatr5b, Hdc, Hectd2, Helb, Helq, Helz, Helz2, Hemk1, Hexa, Hexd, Hexim2, Hey1, Hey2, Hgh1, Hgs, Hgsnat,
Hibch, Hid1, Hif1an, Higd2a, Hint1, Hint2, Hint3, Hip1, Hipk1, Hirip3, Hltf, Hmbox1, Hmg20a, Hmga1b, Hmga2-ps1, Hmgxb3, Hmmr, Hnrnph3, Hnrnpk, Hnrnpll, Hnrnpul1, Hoga1, Homer1, Homez, Hormad2,
Hoxb13, Hoxc9, Hoxd3os1, Hp1bp3, Hpcal1, Hpdl, Hpf1, Hps1, Hps4, Hs1bp3, Hs2st1, Hsbp1, Hscb, Hsd11b2, Hsd17b10, Hsd17b7, Hsd17b8, Hsf1, Hsf4, Hsp90aa1, Hspa14, Hspa4l, Hspbap1, Hspbp1, Htatsf1,
Htra2, Hus1, Hyal1, Hyal2, Hyal3, Hycc2, Hyi, Hyls1, Iah1, Iba57, Icam1, Ice2, Id2, Idh2, Idh3a, Idh3b, Idh3g, Idi1, Idnk, Idua, Ier3ip1, Ifi27, Ifi47, Ifit1bl2, Ifit2,
Ifitm3, Ifngr2, Ift172, Ift20, Ift22, Ift25, Ift43, Ift46, Ift52, Ift56, Ift57, Ift74, Ift81, Ift88, Igbp1, Igf2r, Igfbp4, Ighmbp2, Igtp, Ik, Ikbke, Ikbkg, Ikzf5, Il10rb, Il12rb2,
Il17d, Il1r1, Il1rap, Il22ra1, Il27ra, Il4ra, Il5ra, Il6ra, Ilf2, Ilf3, Immp1l, Immt, Imp4, Impa2, Inava, Ing1, Ing2, Ing3, Ing4, Inhca, Ino80b, Inpp1, Inpp4a, Inpp5a, Inpp5b,
Inpp5f, Inpp5j, Inpp5k, Insig1, Insl6, Ints1, Ints11, Intu, Ipo11, Ipo13, Ippk, Iqcb1, Iqcc, Iqce, Iqgap3, Irak1bp1, Irak2, Irak4, Irf1, Irf2bpl, Irgm1, Isca2, Isg20, Isg20l2, Isoc2b,
Isy1, Isyna1, Itfg2, Itga2b, Itga6, Itgal, Itgav, Itgb1bp1, Itgb3bp, Itgb7, Itm2b, Itpa, Itpk1, Itpkb, Itpr3, Itprip, Itpripl1, Ivd, Jdp2, Jpt2, Jpx, Jrk, Jup, Kank2, Kansl2,
Kantr, Kash5, Kat5, Kat7, Katnal1, Katnal2, Katnbl1, Kbtbd4, Kbtbd7, Kcnab3, Kcne3, Elk1, Kcnk5, Kcnk6, Kctd2, Kctd21, Kdm1b, Kdm2b, Kdm6a, Kdsr, Khk, Kif11, Kif13b, Kif18b, Kif1b,
Kif20a, Mpp1, Kif20b, Kif21b, Kif22, Kif26a, Kif3a, Kif4, Kif5a, Kifap3, Kifc1, Kifc5b, Kiss1r, Sco1, Klf11, Klf13, Klhdc4, Klhl12, Klhl15, Klhl20, Klhl36, Klhl7, Klhl8, Kmt2b, Kmt2e, Kmt5b,
Kpna3, Kpna6, Kpnb1, Kptn, Krcc1, Kremen1, Krit1, Krtcap2, Ksr1, Kti12, Kxd1, Kyat1, Kyat3, L2hgdh, Lamc1, Larp4b, Lars2, Las1l, Lats2, Lca5l, Lclat1, Lcmt1, Lcmt2, Ldlrad3, Lemd3,
Leng1, Leng8, Leng9, Leo1, Letm1, Letm2, Letmd1, Lgals3, Lgalsl, Lgmn, Lhpp, Liat1, Lig4, Lima1, Limd2, Lin7b, Lin9, Lipa, Lipe, Lix1l, Llgl1, Llgl2, Lman2l, Lmbr1l, Lmbrd2,
Lmf1, Lmo2, Lmtk2, Lmtk3, LOC666331, Lockd, Lpar2, Lpar5, Lpin1, Lpin2, Lpxn, Lrba, Lrch1, Lrfn4, Lrguk, Lrig2, Lrp10, Lrp11, Lrp12, Lrpap1, Lrpprc, Lrr1, Lrrc14, Lrrc20, Lrrc27,
Lrrc39, Lrrc41, Lrrc42, Lrrc45, Lrrc46, Lrrc49, Lrrc51, Lrrc57, Lrrc63, Lrrc8b, Lrrc8c, Lrriq3, Lrrk1, Lrwd1, Lsg1, Lsm10, Lsm11, Lsm2, Lsm3, Lsm7, Lss, Ltbr, LTO1, Lurap1, Ly75,
Ly96, Lyar, Lynx1, Lyrm2, Lyrm4, Lyrm7, Lysmd3, Lysmd4, Lzic, Lztfl1, Lztr1, Lzts3, Macrod1, Macroh2a3, Mad1l1, Mad2l2, Madd, Maff, Maged1, Magoh, Magohb, Mak16, Man1b1, Man2a2, Man2c1,
Manba, Manbal, Manf, Map1a, Map1s, Map2k2, Map2k3os, Map2k5, Map2k6, Map2k7, Map3k10, Map3k14, Map3k15, Map3k2, Map3k3, Map3k4, Map3k6, Map4, Map4k2, Map7d1, Mapk14, Mapk1ip1, Mapk1ip1l, Mapk7, Mapkbp1,
Mapre2, Mapre3, MARC2, Marf1, Mark4, Mast1, Matcap1, Matcap2, Mau2, Mavs, Mbd4, Mbd5, Mbd6, Mblac1, Mboat1, Mboat7, Mc5r, Mccc1, Mcm3, Mcm8, Mcoln1, Mcph1, Mcrip1, Mcrs1, Mcur1,
Mdm4, Me2, Meaf6, Meak7, Mecr, Med1, Med11, Med16, Med17, Med18, Med19, Med21, Med25, Med27, Med6, Med8, Med9, Med9os, Megf8, Meiob, Meis1, Meis3, Melk, Men1, Metap1,
Metrn, Metrnl, Mettl15, Mettl17, Mettl18, Mettl25b, Mettl27, Mettl28, Mettl4, Mettl6, Mettl8, Mfge8, Mfn1, Mfn2, Mfsd6, Mfsd8, Mgarp, Mgat4b, Mgat5, Mia2, Micos10, Micu1, Mid1ip1, Mideas, Mien1,
Mier3, Mif4gd, Miga2, Miip, Mims1, Mir142, Mir18, Mir1893, Mir1894, Mir19a, Mir207, Mir210, Mir2861, Mir3091, Mir3108, Mir330, Mir451a, Mir484, Mir5100, Mir5122, Mir5132, Mir5133, Mir5136, Mir760, Mirlet7i
